Organism: Homo sapiens
Source: Harmonizome dataset HPO Gene-Disease Associations
Set type: phenotype
Association: gene-phenotype associations by mapping disease genes to disease phenotypes
Measurement: association by data aggregation

Genes (106):
- SLC26A2 (solute carrier family 26 member 2)
- SMAD4 (SMAD family member 4)
- PHF6 (PHD finger protein 6)
- MGP (matrix Gla protein)
- RAB3GAP2 (RAB3 GTPase activating non-catalytic protein subunit 2)
- LTBP2 (latent transforming growth factor beta binding protein 2)
- RAD21 (RAD21 cohesin complex component)
- HBA2 (hemoglobin subunit alpha 2)
- PDE4D (phosphodiesterase 4D)
- IFT140 (intraflagellar transport 140)
- SMC3 (structural maintenance of chromosomes 3)
- FAM111A (FAM111 trypsin like peptidase A)
- B3GALT6 (beta-1,3-galactosyltransferase 6)
- ADAMTS10 (ADAM metallopeptidase with thrombospondin type 1 motif 10)
- KCNJ8 (potassium inwardly rectifying channel subfamily J member 8)
- NOTCH1 (notch receptor 1)
- SULF1 (sulfatase 1)
- COL2A1 (collagen type II alpha 1 chain)
- MYCN (MYCN proto-oncogene, bHLH transcription factor)
- GABRD (gamma-aminobutyric acid type A receptor subunit delta)
- IFT172 (intraflagellar transport 172)
- DOCK6 (dedicator of cytokinesis 6)
- OFD1 (OFD1 centriole and centriolar satellite protein)
- TRPV4 (transient receptor potential cation channel subfamily V member 4)
- GHR (growth hormone receptor)
- DYNC2I2 (dynein 2 intermediate chain 2)
- ADAMTS2 (ADAM metallopeptidase with thrombospondin type 1 motif 2)
- BMP4 (bone morphogenetic protein 4)
- DHCR7 (7-dehydrocholesterol reductase)
- ABCC9 (ATP binding cassette subfamily C member 9)
- SMOC1 (SPARC related modular calcium binding 1)
- SALL4 (spalt like transcription factor 4)
- HOXD13 (homeobox D13)
- FGD1 (FYVE, RhoGEF and PH domain containing 1)
- IFT122 (intraflagellar transport 122)
- C12orf57 (chromosome 12 open reading frame 57)
- WDR35 (WD repeat domain 35)
- HDAC6 (histone deacetylase 6)
- RIPK4 (receptor interacting serine/threonine kinase 4)
- CDKL5 (cyclin dependent kinase like 5)
- DYNC2I1 (dynein 2 intermediate chain 1)
- WNT7A (Wnt family member 7A)
- TBX3 (T-box transcription factor 3)
- FGFR2 (fibroblast growth factor receptor 2)
- CUL4B (cullin 4B)
- NPR2 (natriuretic peptide receptor 2)
- PRDM16 (PR/SET domain 16)
- TBX22 (T-box transcription factor 22)
- BMP2 (bone morphogenetic protein 2)
- ADAMTSL2 (ADAMTS like 2)
- SOX9 (SRY-box transcription factor 9)
- ARHGAP31 (Rho GTPase activating protein 31)
- TRIP11 (thyroid hormone receptor interactor 11)
- FGFR3 (fibroblast growth factor receptor 3)
- HDAC8 (histone deacetylase 8)
- ASXL1 (ASXL transcriptional regulator 1)
- RBPJ (recombination signal binding protein for immunoglobulin kappa J region)
- HDAC4 (histone deacetylase 4)
- NIPBL (NIPBL cohesin loading factor)
- FOXG1 (forkhead box G1)
- COMP (cartilage oligomeric matrix protein)
- FGFR1 (fibroblast growth factor receptor 1)
- SIX6 (SIX homeobox 6)
- LMBR1 (limb development membrane protein 1)
- ACVR1 (activin A receptor type 1)
- WNT10B (Wnt family member 10B)
- GDF5 (growth differentiation factor 5)
- NTNG1 (netrin G1)
- B3GLCT (beta 3-glucosyltransferase)
- RMRP (RNA component of mitochondrial RNA processing endoribonuclease)
- DOLK (dolichol kinase)
- MECP2 (methyl-CpG binding protein 2)
- KMT2A (lysine methyltransferase 2A)
- SF3B4 (splicing factor 3b subunit 4)
- NOG (noggin)
- GJA1 (gap junction protein alpha 1)
- TTC21B (tetratricopeptide repeat domain 21B)
- PORCN (porcupine O-acyltransferase)
- GNAS (GNAS complex locus)
- FIG4 (FIG4 phosphoinositide 5-phosphatase)
- BPNT2 (3'(2'), 5'-bisphosphate nucleotidase 2)
- HOXA13 (homeobox A13)
- IFT80 (intraflagellar transport 80)
- PRKAR1A (protein kinase cAMP-dependent type I regulatory subunit alpha)
- ROR2 (ROR family WNT receptor 2)
- NOTCH2 (notch receptor 2)
- SALL1 (spalt like transcription factor 1)
- SLCO5A1 (solute carrier organic anion transporter family member 5A1)
- DYNC2H1 (dynein cytoplasmic 2 heavy chain 1)
- SMC1A (structural maintenance of chromosomes 1A)
- PIGL (phosphatidylinositol glycan anchor biosynthesis class L)
- GPC4 (glypican 4)
- PIGV (phosphatidylinositol glycan anchor biosynthesis class V)
- KCNAB2 (potassium voltage-gated channel subfamily A regulatory beta subunit 2)
- CTSK (cathepsin K)
- WDR19 (WD repeat domain 19)
- SKI (SKI proto-oncogene)
- BMPR1B (bone morphogenetic protein receptor type 1B)
- EOGT (EGF domain specific O-linked N-acetylglucosamine transferase)
- FBN1 (fibrillin 1)
- GPC3 (glypican 3)
- ALOX12B (arachidonate 12-lipoxygenase, 12R type)
- SHOX (SHOX homeobox)
- IHH (Indian hedgehog signaling molecule)
- FLNA (filamin A)
- HBA1 (hemoglobin subunit alpha 1)

Gene list: aplasia/hypoplasia of toe
Absence or hypoplasia of toes. (Human Phenotype Ontology, HP_0001991)
Link: http://compbio.charite.de/hpoweb/showterm?id=HP:0001991
